Relations of Homo sapiens SLC22A17 in curated interaction databases, through Pathway Commons

SLC22A17 interacts with CREB3 (IntAct) [PMID 31515488]; DRD2 (IntAct/BioGRID) [PMID 28298427]; MCM2 (BioGRID) [PMID 25963833]; NUFIP2 (IntAct/BioGRID) [PMID 21653829]; P4HB (IntAct) [PMID 32814053].